Organism: Homo sapiens
Source: ChEA3 tissue library, brain
Content: genes co-expressed with the factor in samples of this tissue

Co-expressed genes (300):
CNTNAP5, IMPDH1P11, GLYATL1B, CIT, SLC22A8, DLGAP2, SLC22A24, FMN1, FAM153B, ANKS1B, CHD5, AP000925.2, FAM153A, UNC80, JAKMIP3, RP3-382I10.3, RP11-216M21.1, ZDHHC11B, CTC-463N11.1, C4orf50, PCLO, DMAC1P1, GLYATL1P4, HYDIN2, KCNB1,
R3HDM1, ANKRD30BL, RP11-434C1.5, KCNH1, KSR2, RBM22P4, CDH18, RP11-528A10.2, ZNF767P, RP5-926E3.1, RP11-118G23.4, RP11-476B13.2, RP11-10G15.4, CH17-472G23.4, CCDC144A, USP17L11, SYNE1, ELAPOR2, KRT8P20, GLRB, CACNA1D, CACNA1C, RP11-146D12.6, RP11-327I22.3, ATXN3,
GPS2P2, AC009310.1, KIAA1328, RBPMS2P1, USP17L2, RP13-36G14.3, AC026369.1, ANKRD24, PTPN6, CSMD1, KCNT1, RP11-185J20.2, KRT18P35, SPTBN4, AC159540.14, ENPP7P12, AL596220.1, RYR2, TRANK1, TRIM66, CCDC144BP, AP000438.4, YJEFN3, MLIP, ERC2,
FAM153CP, MTUS2, DPPA5P1, CACNA1I, MAST4, MUC6, RP11-556G22.1, MAP7, CACNA1A, DSCAML1, NPIPB5, FAM90A20, TSPYL2, FBXO15, ZSWIM5P2, EPB41L2, GXYLT1P3, MCF2L2, USP17L24, USP17L25, USP17L26, SBF1P1, CACNA1B, TTN, CTB-127M13.1,
CHCHD3P2, SLC24A4, AP000769.1, CTD-2146O16.1, RP1-130L23.1, MTND6P6, DDX18P1, SNX18P4, SZT2, ELOA3P, MFAP1P1, BCAS3, KCNS2, HRH2, CACNG8, NOPCHAP1, ARHGAP26, RP6-60B16.1, ERICH3, COX6CP15, PDZD2, CATSPER2, FAM228B, RP11-652G5.2, SEC14L5,
SYCE1, ADAMTSL3, SLC4A10, ACOT11, TNRC18P1, SNX18P8, MTCO1P5, MROH7, RP11-536C10.3, MAGI2, KRTAP5-1, HRNR, JAKMIP1, KALRN, STRCP1, UNC79, NPIPB4, ANKRD26P3, ZFHX3, IGSF9B, STXBP5L, DENND3, CDR1, CCND2P1, HIGD1AP8,
SAFB2, SCN8A, PCNX2, CEP295, RP11-460E7.9, KCNMA1, RP11-452D2.2, PCNT, CYP3A5, DNAH1, MAL, GOLGA8A, ADAM32, SGCD, CTD-2298J14.1, TMEM212, HLA-V, DMD, RP11-15J10.9, DYRK2, PRSS51, UBAP1L, DOCK3, HHATL, S1PR5,
OTOGL, GFOD1, ADARB2, RP11-707M1.1, KLK6, CFLAR, NRG3, RP11-293B7.1, COL24A1, GPR61, NEDD4, SAMD12, AL355480.4, ABCA6, GOLGA8B, L3MBTL1, FAM241A, CES4A, C3orf86P, TSPOAP1, XAF1, NPM2, GRIN2A, BDP1, MAG,
RYR3, CABP1, NFS1, CYP46A1, GJB1, BSN, FSTL4, LOXHD1, ANKRD36, SPINK9, RP11-1060J15.5, SLC2A11, PPFIA2, SMLR1, B4GALNT2, GRIK2, ATP9B, KCTD10P1, CCNL2P1, HLA-DQA1, RP11-822E23.6, USP17L22, SORL1, VIPR1, OR13J1,
KYNU, CCDC125, FAHD2P1, CMYA5, TMEM45A, GARNL3, RP11-434C1.6, PGM5P2, SPECC1, PLCB1, AC017028.1, LRRK1, PEAK1, NTSR2, CTAGE6, TTC7B, OR7E126P, AAK1, RP11-459O16.7, SMG1P1, CCDC57, LRFN5, PTCH2, CCPG1, ANKRD36B,
SLC22A10, PEX5L, MYLK3, APOD, AC068287.1, RNASE1, PPP1R14A, TSPAN7, SULT1B1, FLRT2, RP11-807E13.2, RPAP2, SNX18P3, CYP2E1, PVRIG, ATP6V0CP1, SMG1P3, RP11-309H21.4, FAAH, RIMS2, ARHGAP32, OSBP2, TRIM54, TRPM2, ITSN2,
MDN1, ADAMTS4, CRACDL, KCNIP3, WDPCP, AC098826.5, VPS13D, DBNDD2, KRT8P31, VN1R2, AC006427.2, RP13-726E6.2, ZBBX, RPS29P22, FAM90A15, DLGAP1, DYNC2I1, RIMBP2, SIDT1, MICAL3, FAM135B, SLC24A2, UNC13A, THRB, USP17L4

Transcription factor: ZBTB16 (zinc finger and BTB domain containing 16)
